Organism: Mus musculus
Source: Alliance of Genome Resources disease annotations
Evidence codes: IEA electronic annotation

Associated genes (43):
- Ctla4 (cytotoxic T-lymphocyte-associated protein 4): implicated via orthology, IEA based on CTLA4 (Hsa)
- Jak3 (Janus kinase 3): implicated via orthology, IEA based on Jak3 (Rno)
- Lst1 (leukocyte specific transcript 1): implicated via orthology, IEA based on LST1 (Hsa)
- H2-Q7 (histocompatibility 2, Q region locus 7): implicated via orthology, IEA based on RT1-A1 (Rno)
- Nr3c1 (nuclear receptor subfamily 3, group C, member 1): implicated via orthology, IEA based on NR3C1 (Hsa)
- Ptpn22 (protein tyrosine phosphatase, non-receptor type 22 (lymphoid)): implicated via orthology, IEA based on PTPN22 (Hsa)
- Abo (ABO, alpha 1-3-N-acetylgalactosaminyltransferase and alpha 1-3-galactosyltransferase): implicated via orthology, IEA based on ABO (Hsa)
- Vegfa (vascular endothelial growth factor A): marker via orthology, IEA based on VEGFA (Hsa)
- Fcgr4 (Fc receptor, IgG, low affinity IV): implicated via orthology, IEA based on FCGR3A (Hsa)
- Il10 (interleukin 10): implicated via orthology, IEA based on IL10 (Hsa) | marker via orthology, IEA based on IL10 (Hsa)
- Fas (Fas cell surface death receptor): marker via orthology, IEA based on FAS (Hsa)
- H2-Q1 (histocompatibility 2, Q region locus 1): implicated via orthology, IEA based on RT1-A1 (Rno)
- Hspa1a (heat shock protein family A (Hsp70) member 1A): marker via orthology, IEA based on Hspa1a (Rno), Hspa1b (Rno)
- Hgf (hepatocyte growth factor): implicated via orthology, IEA based on HGF (Hsa)
- H2-Q8 (histocompatibility 2, Q region locus 8): implicated via orthology, IEA based on RT1-A1 (Rno)
- Fasl (Fas ligand): marker via orthology, IEA based on FASLG (Hsa), Faslg (Rno)
- Il2 (interleukin 2): implicated via orthology, IEA based on IL2 (Hsa)
- Cx3cr1 (C-X3-C motif chemokine receptor 1): marker via orthology, IEA based on CX3CR1 (Hsa)
- Adipoq (adiponectin, C1Q and collagen domain containing): marker via orthology, IEA based on ADIPOQ (Hsa)
- H2-Q2 (histocompatibility 2, Q region locus 2): implicated via orthology, IEA based on RT1-A1 (Rno)
- H2-Q10 (histocompatibility 2, Q region locus 10): implicated via orthology, IEA based on RT1-A1 (Rno)
- Il10rb (interleukin 10 receptor, beta): implicated via orthology, IEA based on IL10RB (Hsa)
- H2-Q6 (histocompatibility 2, Q region locus 6): implicated via orthology, IEA based on RT1-A1 (Rno)
- Gstm6 (glutathione S-transferase, mu 6): implicated via orthology, IEA based on GSTM1 (Hsa)
- Mki67 (antigen identified by monoclonal antibody Ki 67): implicated via orthology, IEA based on MKI67 (Hsa)
- Ifng (interferon gamma): implicated via orthology, IEA based on IFNG (Hsa)
- Gstm2 (glutathione S-transferase, mu 2): implicated via orthology, IEA based on GSTM1 (Hsa)
- Gstm1 (glutathione S-transferase, mu 1): implicated via orthology, IEA based on GSTM1 (Hsa)
- Trp53 (transformation related protein 53): marker via orthology, IEA based on TP53 (Hsa)
- Il1a (interleukin 1 alpha): implicated via orthology, IEA based on IL1A (Hsa)
- Nod2 (nucleotide-binding oligomerization domain containing 2): implicated via orthology, IEA based on NOD2 (Hsa)
- Apoa4 (apolipoprotein A-IV): marker via orthology, IEA based on APOA4 (Hsa)
- Mthfr (methylenetetrahydrofolate reductase): implicated via orthology, IEA based on MTHFR (Hsa)
- F3 (coagulation factor III, tissue factor): marker via orthology, IEA based on F3 (Hsa)
- Il1rn (interleukin 1 receptor antagonist): implicated via orthology, IEA based on IL1RN (Hsa)
- Foxp3 (forkhead box P3): marker via orthology, IEA based on Foxp3 (Rno)
- Tfpi (tissue factor pathway inhibitor): marker via orthology, IEA based on TFPI (Hsa)
- Sell (selectin, lymphocyte): marker via orthology, IEA based on SELL (Hsa)
- Pdgfb (platelet derived growth factor subunit B): marker via orthology, IEA based on PDGFB (Hsa)
- H2-Q4 (histocompatibility 2, Q region locus 4): implicated via orthology, IEA based on RT1-A1 (Rno)
- Gstm3 (glutathione S-transferase, mu 3): implicated via orthology, IEA based on GSTM1 (Hsa)
- Hspa1b (heat shock protein family A (Hsp70) member 1B): marker via orthology, IEA based on Hspa1a (Rno), Hspa1b (Rno)
- Hspa8 (heat shock protein family A (Hsp70) member 8): marker via orthology, IEA based on Hspa8 (Rno)

Disease: graft-versus-host disease
An immune system disease that is characterized by recognition by mature donor T cells, that contaminate the allogeneic bone marrow, of the recipient's tissue as foreign, causing a severe inflammatory disease characterized by rashes, diarrhea, and liver disease, and that has material basis in an associated with variation in the interleukin-10 gene (IL10) on chromosome 1q32.
Identifier: DOID:0081267
Synonyms: Graft-Versus-Host Diseases; Graft vs Host Disease; Graft-vs-Host Diseases; GVHD; GVHDS; Homologous Wasting Disease
Parent terms: is a immune system disease
